Organism: Caenorhabditis elegans
Source: WormEnrichr library Coexpression Predicted GO Biological Process 2018
Set type: genes predicted for the term from their co-expression with genes already linked to it

Genes (181):
sup-37, tol-1, mca-3, rimb-1, lat-1, zoo-1, unc-32, M04F3.5, hif-1, gid-2, syd-1, nep-2, dlg-1, rin-1, etr-1, hpo-11, jnk-1, lip-1, rab-1, unc-11, plx-2, dep-1, hlb-1, npp-7, rpm-1,
copb-2, unc-14, daf-3, nxf-1, rho-1, itsn-1, daf-8, mrck-1, unc-79, par-1, ehs-1, unc-53, shn-1, col-99, myrf-2, unc-103, rle-1, zfh-2, zyg-8, eat-6, egl-30, tbc-14, egl-27, C01F1.6, cfi-1,
nhl-2, let-526, dhhc-7, rab-5, aat-3, tln-1, ajm-1, tpa-1, ego-2, nkb-1, daf-5, pad-1, unc-9, hda-4, klc-2, hecd-1, unc-33, C24A8.6, csnk-1, cst-2, gpcp-1, lin-59, tax-6, qui-1, laf-1,
smp-1, rbc-1, pygl-1, unc-116, madd-2, camt-1, ida-1, unc-26, egl-10, unc-70, zag-1, mbl-1, chc-1, lin-41, tub-2, ptp-3, lin-36, ldb-1, unc-16, bug-1, unc-73, plc-1, gpb-1, vps-15, fzr-1,
cnt-1, exc-7, lgc-39, unc-60, sec-16A.1, ipla-2, frm-3, nhr-6, ddr-1, jac-1, eef-1A.2, lin-14, cam-1, unc-34, egl-4, cdk-12, gbb-1, ark-1, zfp-1, grk-2, csk-1, lin-45, set-16, clh-5, rde-12,
dgk-1, unc-2, tbc-13, gpa-7, tsg-101, vps-50, skn-1, vhp-1, unc-51, eat-17, gck-4, nsf-1, sma-9, spc-1, rabx-5, dhhc-8, trp-2, ptl-1, ceh-14, B0198.3, tat-5, max-2, syg-1, lrch-1, nhx-4,
apa-2, pcf-11, kin-2, olrn-1, egl-8, aex-3, pkc-1, ntl-4, magi-1, egl-2, hlh-30, unc-10, let-711, dkf-2, cyld-1, slo-1, sqd-1, dyn-1, unc-7, atx-2, unc-44, copb-1, piki-1, unc-18, cdka-1,
plx-1, ima-3, lad-2, crb-1, vab-1, sam-10

Gene set: receptor-mediated endocytosis (GO:0006898)
